VAMP8 (Homo sapiens): relations recorded in curated interaction databases

VAMP8 interacts with AK1 (BioGRID) [PMID 35271311]; ARF6 (BioGRID) [PMID 34079125]; ATG14 (BioGRID) [PMID 30584088]; ATP4A (BioGRID) [PMID 17255364]; ATP6V1A (IntAct) [PMID 21674799]; ATP6V1B1 (BioGRID) [PMID 21674799]; BET1 (IntAct/BioGRID) [PMID 29568061, 33961781]; BLOC1S6 (BioGRID) [PMID 33961781]; CAV1 (BioGRID) [PMID 34079125]; CDC25A (IntAct/BioGRID) [PMID 21988832]; CDC42 (BioGRID) [PMID 31871319]; CEP170 (IntAct/BioGRID) [PMID 26186194, 28514442]; CEP170P1 (BioGRID) [PMID 33961781]; CFTR (IntAct) [PMID 36012204]; CLINT1 (DIP) [PMID 18033301]; DNAJC5 (BioGRID) [PMID 33957083]; DTNBP1 (IntAct/BioGRID) [PMID 26186194, 28514442, 33961781]; FN1 (BioGRID) [PMID 19738201]; GNPDA1 (BioGRID) [PMID 35271311]; HAUS7 (BioGRID) [PMID 26186194]; HRAS (BioGRID) [PMID 30442766, 30639242]; IFITM1 (BioGRID) [PMID 34709727]; ITGA4 (BioGRID) [PMID 22623428]; KCNK3 (IntAct) [PMID 36012204]; KRAS (BioGRID) [PMID 30442766].
VAMP8 interacts with LAMP1 (BioGRID) [PMID 34079125]; LAMP2 (BioGRID) [PMID 34079125]; LAMP3 (BioGRID) [PMID 34079125]; LAMTOR1 (BioGRID) [PMID 34079125]; MAP1LC3B (BioGRID) [PMID 27791468]; MARCKS (BioGRID) [PMID 34079125]; MDFI (BioGRID) [PMID 33961781]; MED21 (IntAct/BioGRID) [PMID 28514442, 33961781]; MLH1 (IntAct/BioGRID) [PMID 20706999]; NAPA (BioGRID/HPRD) [PMID 9614193, 33961781, 35271311]; NAPG (BioGRID) [PMID 33961781]; NHLRC2 (BioGRID) [PMID 31594818]; NPC1 (BioGRID) [PMID 33144569]; NRAS (BioGRID) [PMID 30442766]; NSF (BioGRID) [PMID 35271311]; PNN (IntAct) [PMID 16169070]; PTP4A2 (BioGRID) [PMID 36300783]; PTTG1IP (BioGRID) [PMID 35271311]; RAB11A (BioGRID) [PMID 34079125, 35271311]; RAB11B (BioGRID) [PMID 35271311]; RAB3B (BioGRID) [PMID 34079125]; RAB4A (BioGRID) [PMID 34079125]; RAB5A (BioGRID) [PMID 34079125]; RAB5C (BioGRID) [PMID 34079125]; RAB7A (BioGRID) [PMID 34432599].
VAMP8 interacts with RAB9A (BioGRID) [PMID 34079125]; RAC3 (BioGRID) [PMID 31871319]; RFFL (BioGRID) [PMID 30659120]; RHOB (BioGRID) [PMID 31871319]; RHOD (BioGRID) [PMID 31871319]; RHOF (BioGRID) [PMID 31871319]; RHOG (BioGRID) [PMID 31871319]; RHOJ (BioGRID) [PMID 31871319]; RHOQ (BioGRID) [PMID 31871319]; RHOU (BioGRID) [PMID 31871319]; RNF43 (BioGRID) [PMID 34702444]; SCAMP1 (BioGRID) [PMID 35271311]; SCGN (BioGRID) [PMID 33961781]; SNAP23 (BioGRID/HPRD) [PMID 10820264, 12828989, 35271311]; SNAP25 (IntAct/HPRD) [PMID 10336434, 12130530]; SNAP29 (IntAct/DIP/BioGRID) [PMID 23217709, 25419848, 33947832, 33961781, 35271311]; SNAP47 (IntAct) [PMID 26359495]; STAMBP (BioGRID) [PMID 18388320]; STX11 (IntAct/BioGRID) [PMID 25748427, 28514442, 33961781]; STX12 (IntAct/BioGRID) [PMID 26186194, 28514442, 33961781, 35271311]; STX17 (IntAct/DIP/BioGRID) [PMID 23217709, 25419848, 31251111, 33422265]; STX18 (IntAct/BioGRID) [PMID 26186194, 28514442, 33961781]; STX19 (IntAct/BioGRID) [PMID 26186194, 28514442, 33961781]; STX1A (BioGRID/HPRD) [PMID 11112705]; STX1B (HPRD) [PMID 11112705].
VAMP8 interacts with STX2 (BioGRID) [PMID 12828989, 29360461]; STX3 (IntAct/BioGRID/HPRD) [PMID 10336434, 26186194, 26553929, 28514442, 29360461, 33961781]; STX4 (IntAct/BioGRID/HPRD) [PMID 10820264, 12130530, 29360461]; STX6 (IntAct/BioGRID) [PMID 11839770, 19557002, 26186194, 28514442, 33961781]; STX7 (IntAct/DIP/BioGRID/HPRD) [PMID 11101518, 11278762, 18033301, 19557002, 23104059, 26186194 and 5 more]; STX8 (IntAct/DIP/BioGRID/HPRD) [PMID 11101518, 11278762, 18033301, 19557002, 23104059, 33961781 and 1 more]; SYPL1 (IntAct/BioGRID) [PMID 28514442, 33961781]; TGOLN2 (IntAct/BioGRID) [PMID 29568061]; TMEM17 (IntAct/BioGRID) [PMID 26638075]; TMEM98 (BioGRID) [PMID 33961781]; TOP3B (BioGRID) [PMID 35748872]; TRIM6 (BioGRID) [PMID 31694946]; UBE2G2 (IntAct/BioGRID) [PMID 21988832]; UBE3B (BioGRID) [PMID 35271311]; USP8 (BioGRID) [PMID 18388320]; VAMP2 (BioGRID/HPRD) [PMID 10336434, 11278762, 12130530]; VAMP3 (BioGRID/HPRD) [PMID 11278762, 12130530, 35271311]; VAMP5 (BioGRID) [PMID 33961781]; VAMP7 (HPRD) [PMID 11278762]; VAPA (HPRD) [PMID 10820264]; VAPB (HPRD) [PMID 10820264]; VCAM1 (IntAct/BioGRID) [PMID 19738201, 22623428]; VTI1A (BioGRID) [PMID 11101518]; VTI1B (IntAct/HPRD) [PMID 11278762, 23217709]; WDFY1 (BioGRID) [PMID 35271311].
VAMP8 interacts with YWHAE (BioGRID) [PMID 17979178]; YWHAH (IntAct) [PMID 17979178]; ZRANB1 (BioGRID) [PMID 35944360].
VAMP8 is in a complex with SNAP23 (CORUM) [PMID 12130530]; STX4 (CORUM) [PMID 12130530]; STX6 (CORUM) [PMID 11839770]; VAMP3 (CORUM) [PMID 11839770, 12130530]; VAMP4 (CORUM) [PMID 11839770].